Organism: Caenorhabditis elegans
Source: Gene Ontology annotations
Aspect: biological process
Evidence codes: IGI genetic interaction; IMP mutant phenotype; NAS non-traceable author statement

Genes annotated directly (10):
- cdk-4 (Cyclin-dependent kinase 4 homolog): involved in, IGI with cyd-1 PMID:16198291
- cyd-1 (G1/S-specific cyclin-D): involved in, IMP (part of gonad development) PMID:16198291
- fem-1 (Sex-determining protein fem-1): involved in, IMP PMID:8824590
- fem-2 (Protein phosphatase fem-2): involved in, IMP PMID:8824590
- fem-3 (Sex-determination protein fem-3): involved in, IMP PMID:8824590
- sdc-1 (C2H2-type domain-containing protein;Zinc finger protein sdc-1): involved in, NAS PMID:11937488; IMP PMID:3791412
- sdc-2: involved in, NAS PMID:11937488
- sdc-3 (Zinc finger protein sdc-3): involved in, NAS PMID:11937488; IMP PMID:9056777
- sea-1 (T-box transcription factor 18): involved in, IGI with fox-1, sex-1 PMID:16139225; IGI with sex-1 PMID:16139225
- tra-2 (Sex-determining transformer protein 2): involved in, IMP PMID:11250902

Complexes and other annotated entities (2):
- Fem-2 phosphatase complex: involved in, IMP PMID:8824590
- SDC complex: involved in, NAS PMID:11937488

Further genes annotated to more specific terms (35):
ceh-39, cul-2, cyn-4, ddx-23, elb-1, elc-1, fkh-6, fog-2, fog-3, fox-1, gld-3, gls-1, hda-1, her-1, laf-1, mag-1, mes-4, mog-1, mog-2, mog-3, mog-4, mog-5, rbx-1, rnp-4, sex-1,
tra-1, tra-3, tra-4, ubxn-1, ubxn-2, ubxn-3, vbh-1, xol-1, xtr-1, xtr-2

GO term: sex determination
Any process that establishes and transmits the specification of sexual status of an individual organism.
Identifier: GO:0007530
Parent terms: is a developmental process involved in reproduction
Child terms with annotated genes: primary sex determination (8); germ-line sex determination (29); somatic sex determination (10); female sex determination (2); male sex determination (10)
